# fatty liver; insulin resistance

Organism: Homo sapiens
Source: Harmonizome dataset GAD Gene-Disease Associations
Set type: disease
Association: gene-disease associations curated from genetic association studies
Measurement: genetic association by data aggregation from genome-wide association and other genetic association studies

disease cluster belonging to disease group metabolic (Genetic Association Database)

Genes (9):
DGAT2, ENPP1, FABP2, IL6, IRS1, MTTP, PNPLA3, SPINK1, TNF
